# ER membrane protein complex subunits (EMC)

Organism: Homo sapiens
Source: HGNC gene groups

References: PMID:22119785, PMID:30826214.

Members (10):
- EMC2 (ER membrane protein complex subunit 2)
- MMGT1 (membrane magnesium transporter 1)
- EMC4 (ER membrane protein complex subunit 4)
- EMC8 (ER membrane protein complex subunit 8)
- EMC7 (ER membrane protein complex subunit 7)
- EMC3 (ER membrane protein complex subunit 3)
- EMC9 (ER membrane protein complex subunit 9)
- EMC6 (ER membrane protein complex subunit 6)
- EMC10 (ER membrane protein complex subunit 10)
- EMC1 (ER membrane protein complex subunit 1)

Identifier: HGNC group 1911
